# stomach epithelium

Organism: Mus musculus
Source: Alliance of Genome Resources curated wild-type expression
Aspect: anatomical structure

Genes expressed here (209):
- Acvr1b: (TS20, RNA in situ) PMID:7577669
- Adamtsl5: (TS24, immunohistochemistry) PMID:23010571
- Adh7: (TS28, RNA in situ) PMID:8892527
- Adra2a: (TS27, RNA in situ) PMID:22266179
- Aimp1: (TS18, RNA in situ) PMID:10878614
- Aldh1a1 (aldehyde dehydrogenase family 1, subfamily A1): (TS22, RNA in situ) PMID:11744377
- Alk: (TS21, immunohistochemistry) PMID:16458083
- Ano1: (TS22, RNA in situ) PMID:18729231
- Ano6: (TS22, RNA in situ) PMID:18729231
- Ano9: (TS22, RNA in situ) PMID:18729231
- Appl2: (TS23, RNA in situ) PMID:21267068
- Arf6: (TS27, RNA in situ) PMID:21069828; (TS23, RNA in situ) PMID:21069828; 2 more
- Arg1: (TS25, RNA in situ) PMID:12049781; (TS27, RNA in situ) PMID:12049781; 2 more
- Arnt: (TS23, RNA in situ) PMID:12502753
- Atp4a (ATPase, H+/K+ exchanging, gastric, alpha polypeptide): (TS28, immunohistochemistry) PMID:32878924
- Atp4b: (TS28, RNA in situ) PMID:21444682; (TS25, immunohistochemistry) PMID:26057579
- Atp8b1: (TS28, RNA in situ) PMID:11015572
- Bex1: (TS21, RNA in situ) PMID:33100228
- Bex2: (TS21, RNA in situ) PMID:33100228
- Bex3: (TS21, RNA in situ) PMID:33100228
- Bex4: (TS21, RNA in situ) PMID:33100228
- Bhlha15: (TS26, immunohistochemistry) PMID:15003629; (TS28, immunohistochemistry) PMID:32878924
- Bpifb1: (TS22, RNA in situ) PMID:14745963; (TS24, RNA in situ) PMID:14745963; 1 more
- Braf: (TS26, RNA in situ) PMID:28973166
- Ca9: (TS28, immunohistochemistry) PMID:15385577
- Capn5: (TS22, knock-in reporter) PMID:14749380
- Cblif: (TS28, immunohistochemistry) PMID:32878924
- Ccnd1: (TS20, immunohistochemistry) PMID:15809042
- Ccnd2: (TS21, RNA in situ) PMID:18311721
- Cd2ap: (TS25, immunohistochemistry) PMID:18177421; (TS28, immunohistochemistry) PMID:18177421
- Cdh1: (TS17, immunohistochemistry) PMID:21909240; (TS28, immunohistochemistry) PMID:21444682; 5 more
- Cdkn1a (cyclin dependent kinase inhibitor 1A): (TS28, RNA in situ) PMID:7863329
- Ceacam1 (CEA cell adhesion molecule 1): (TS23, immunohistochemistry) PMID:8896983; (TS17, immunohistochemistry) PMID:8896983
- Chd7: (TS20, RNA in situ) PMID:16207732
- Chd8: (TS22, RNA in situ) PMID:30277262
- Cldn18: (TS23, immunohistochemistry) PMID:22275141
- Cldn6: (TS22, RNA in situ) PMID:18213590
- Col27a1: (TS22, RNA in situ) PMID:12766169
- Col4a1 (collagen, type IV, alpha 1): (TS20, RNA in situ) PMID:8359228
- Crabp2: (TS17, RNA in situ) PMID:1333403
- Csrp2 (cysteine and glycine-rich protein 2): (TS21, RNA in situ) PMID:11748300
- Daam1: (TS17, RNA in situ) PMID:15533824
- Dag1: (TS19, immunohistochemistry) PMID:17676646
- Dixdc1: (TS20, RNA in situ) PMID:16378754; (TS22, RNA in situ) PMID:16378754
- Dsc2: (TS24, RNA in situ) PMID:9404003; (TS22, RNA in situ) PMID:9404003
- Dsc3: (TS24, RNA in situ) PMID:9404003
- Dsg1a: (TS24, RNA in situ) PMID:9404003
- Dsg2: (TS22, RNA in situ) PMID:9404003; (TS24, RNA in situ) PMID:9404003
- Dsg3: (TS22, RNA in situ) PMID:9404003; (TS24, RNA in situ) PMID:9404003
- Dtna: (TS17, immunohistochemistry) PMID:15261837; (TS20, immunohistochemistry) PMID:15261837
- Epcam: (TS21, immunohistochemistry) PMID:32878924
- Extl3: (TS19, RNA in situ) PMID:14618397
- Fgf9: (TS22, RNA in situ) PMID:40022597
- Fgfr2: (TS24, RNA in situ) PMID:7655084; (TS24, RNA in situ) PMID:1315677; 3 more
- Fosl2: (TS24, RNA in situ) PMID:7700631; (TS24, immunohistochemistry) PMID:7700631
- Foxa1: (TS21, RNA in situ) PMID:9486531
- Foxa2: (TS26, immunohistochemistry) PMID:22554936; (TS28, immunohistochemistry) PMID:22554936; 4 more
- Foxm1: (TS21, immunohistochemistry) PMID:21270518
- Foxp1: (TS24, immunohistochemistry) PMID:14516685
- Foxp4: (TS24, RNA in situ) PMID:14516685; (TS24, immunohistochemistry) PMID:14516685; 1 more
- Frs2: (TS22, RNA in situ) PMID:15094036
- Fzd5: (TS21, RNA in situ) PMID:22266179; (TS19, RNA in situ) PMID:22266179; 2 more
- Gata4: (TS23, immunohistochemistry) PMID:22554936; (TS26, immunohistochemistry) PMID:22554936; 6 more
- Gata5 (GATA binding protein 5): (TS26, RNA in situ) PMID:9119112
- Gata6: (TS26, immunohistochemistry) PMID:22554936; (TS25, immunohistochemistry) PMID:22554936; 4 more
- Gfi1b: (TS26, knock-in reporter) PMID:22185794
- Gkn2: (TS28, immunohistochemistry) PMID:25290738
- Gpa33: (TS28, northern) PMID:10960348; (TS28, immunohistochemistry) PMID:10960348
- Gpx1: (TS25, RNA in situ) PMID:15789223
- Gpx4: (TS23, RNA in situ) PMID:16458079; (TS20, RNA in situ) PMID:16458079
- Grb14: (TS22, immunohistochemistry) PMID:39343875
- Grb7 (growth factor receptor bound protein 7): (TS22, immunohistochemistry) PMID:39343875
- Gtf2ird1: (TS19, immunohistochemistry) PMID:12971990
- Has1: (TS25, immunohistochemistry) PMID:24057227
- Has2: (TS25, immunohistochemistry) PMID:24057227
- Has3: (TS25, immunohistochemistry) PMID:24057227
- Hint1: (TS28, RNA in situ) PMID:12748294
- Hmga2: (TS22, RNA in situ) PMID:9824208
- Hmgn1: (TS24, immunohistochemistry) PMID:16382150; (TS20, immunohistochemistry) PMID:16382150
- Hnf1a: (TS28, immunohistochemistry) PMID:22554936; (TS26, immunohistochemistry) PMID:22554936; 3 more
- Hnf4a (hepatic nuclear factor 4, alpha): (TS27, immunohistochemistry) PMID:22554936; (TS28, immunohistochemistry) PMID:22554936; 4 more
- Hnf4g: (TS23, immunohistochemistry) PMID:22554936; (TS26, immunohistochemistry) PMID:22554936; 4 more
- Hoxc5: (TS20, RNA in situ) PMID:1976088
- Hyls1: (TS23, RNA in situ) PMID:15843405
- Id1: (TS19, RNA in situ) PMID:8922523; (TS22, RNA in situ) PMID:8922523
- Id2: (TS22, RNA in situ) PMID:8922523; (TS19, RNA in situ) PMID:8922523
- Id3: (TS22, RNA in situ) PMID:8922523; (TS19, RNA in situ) PMID:8922523
- Id4: (TS19, RNA in situ) PMID:8922523
- Ihh: (TS19, RNA in situ) PMID:7589793; (TS22, RNA in situ) PMID:9858693; 2 more
- Inhbb: (TS21, RNA in situ) PMID:7821227
- Isl1: (TS25, immunohistochemistry) PMID:21220053; (TS21, immunohistochemistry) PMID:21220053; 3 more
- Itga6: (TS20, RNA in situ) PMID:8573717
- Itln1: (TS28, immunohistochemistry) PMID:15222482
- Jag1: (TS21, RNA in situ) PMID:32878924
- Jag2: (TS23, RNA in situ) PMID:9315665
- Kit: (TS21, RNA in situ) PMID:1713863; (TS17, RNA in situ) PMID:1713863
- Klf4: (TS28, immunohistochemistry) PMID:20439457
- Klf5: (TS19, immunohistochemistry) PMID:18653541; (TS28, RNA in situ) PMID:9973612
- Klk8: (TS28, RNA in situ) PMID:9487112; (TS24, RNA in situ) PMID:9487112; 1 more
- Krit1: (TS26, RNA in situ) PMID:12204286; (TS22, RNA in situ) PMID:12204286; 2 more
- Lama1: (TS23, immunohistochemistry) PMID:18418846; (TS19, immunohistochemistry) PMID:17676646; 1 more
- Lamb1: (TS20, RNA in situ) PMID:8359228
- Lamc1: (TS20, RNA in situ) PMID:8359228
- Lgr5: (TS21, RNA in situ) PMID:32878924
- Lin28a: (TS23, immunohistochemistry) PMID:14643679
- Ltf: (TS25, immunohistochemistry) PMID:10098524; (TS25, RNA in situ) PMID:10098524
- Macrod2: (TS22, RNA in situ) PMID:17586838
- Malat1: (TS28, RNA in situ) PMID:21444682
- Map3k7: (TS23, immunohistochemistry) PMID:12711537
- Mdk (midkine): (TS22, immunohistochemistry) PMID:7867507
- Meis2: (TS21, RNA in situ) PMID:9337137; (TS19, RNA in situ) PMID:9337137
- Mir200b: (TS21, RNA in situ) PMID:24627491
- Mir205: (TS22, RNA in situ) PMID:24116130; (TS26, knock-in reporter) PMID:24116130
- Mir205hg: (TS19, RNA in situ) PMID:30982661
- Mki67: (TS21, immunohistochemistry) PMID:20807801
- Mkln1: (TS20, RNA in situ) PMID:17049906; (TS22, RNA in situ) PMID:17049906
- Muc1: (TS23, immunohistochemistry) PMID:1425334; (TS20, immunohistochemistry) PMID:1425334
- Muc5ac: (TS28, immunohistochemistry) PMID:22554936; (TS28, immunohistochemistry) PMID:32878924; 3 more
- Myc: (TS22, RNA in situ) PMID:2031852; (TS23, RNA in situ) PMID:2031852; 2 more
- Mycn (Mycn proto-oncogene, bHLH transcription factor): (TS17, RNA in situ) PMID:8404543; (TS20, RNA in situ) PMID:2031852; 4 more
- Ndrg1: (TS22, RNA in situ) PMID:10581191
- Ndrg2: (TS28, immunohistochemistry) PMID:16520977; (TS25, immunohistochemistry) PMID:16520977; 2 more
- Neat1: (TS28, RNA in situ) PMID:21444682; (TS28, RT-PCR) PMID:21444682
- Neo1: (TS20, RNA in situ) PMID:9441666
- Nepn: (TS20, RNA in situ) PMID:24390927
- Neurl1a: (TS21, RNA in situ) PMID:11997106
- Neurog3: (TS21, immunohistochemistry) PMID:21220053
- Nf1: (TS20, immunohistochemistry) PMID:8314000
- Nfe2l2: (TS24, RNA in situ) PMID:8943040
- Nfx1: (TS22, RNA in situ) PMID:12047746
- Notch2: (TS21, RNA in situ) PMID:32878924
- Notum: (TS20, RNA in situ) PMID:29428562
- Nr5a2 (nuclear receptor subfamily 5, group A, member 2): (TS25, RNA in situ) PMID:10559496
- Nrbp2 (nuclear receptor binding protein 2): (TS22, RNA in situ) PMID:18619852
- Nusap1: (TS21, immunohistochemistry) PMID:20807801
- Pax6: (TS28, immunohistochemistry) PMID:21220053; (TS25, immunohistochemistry) PMID:21220053
- Pbx1: (TS19, immunohistochemistry) PMID:11118899; (TS21, immunohistochemistry) PMID:11118899; 1 more
- Pde2a: (TS28, immunohistochemistry) PMID:19506089
- Pdgfa: (TS22, knock-in reporter) PMID:25166724; (TS28, knock-in reporter) PMID:25166724
- Pdx1: (TS28, immunohistochemistry) PMID:21220053; (TS25, immunohistochemistry) PMID:21220053; 2 more
- Pgc: (TS28, RNA in situ) PMID:21444682; (TS25, immunohistochemistry) PMID:26057579
- Phpt1 (phosphohistidine phosphatase 1): (TS22, immunohistochemistry) PMID:19396692; (TS28, immunohistochemistry) PMID:19396692
- Pim3: (TS25, RNA in situ) PMID:10713710
- Plagl2: (TS17, RNA in situ) PMID:16193498
- Pof1b: (TS24, RNA in situ) PMID:17123869
- Polk (polymerase (DNA directed), kappa): (TS28, immunohistochemistry) PMID:12509270
- Pomc: (TS21, RNA in situ) PMID:29316344
- Ptn: (TS22, immunohistochemistry) PMID:7867507
- Ptpn13: (TS26, RNA in situ) PMID:8749712
- Ptpn23: (TS28, knock-in reporter) PMID:19378249
- Ptprh: (TS28, immunohistochemistry) PMID:19170756
- Ptprk: (TS20, RNA in situ) PMID:9510027; (TS26, RNA in situ) PMID:9510027; 1 more
- Ptpru: (TS20, RNA in situ) PMID:9510027; (TS24, RNA in situ) PMID:9510027; 1 more
- Rara: (TS21, RNA in situ) PMID:10842077
- Rarb (retinoic acid receptor, beta): (TS22, RNA in situ) PMID:1966045; (TS20, RNA in situ) PMID:1966045; 1 more
- Rbl1: (TS21, RNA in situ) PMID:9150384
- Rbm14: (TS28, immunohistochemistry) PMID:21444682
- Rbp1: (TS20, RNA in situ) PMID:1966045
- Rdh5: (TS18, RNA in situ) PMID:9539749
- Reln: (TS20, RNA in situ) PMID:9337136
- Runx1: (TS24, RNA in situ) PMID:15514019
- Rxra: (TS24, RNA in situ) PMID:8199055
- Sbds: (TS28, RNA in situ) PMID:16914746
- Scrib: (TS22, RNA in situ) PMID:12499390
- Sdc1: (TS22, immunohistochemistry) PMID:7867507; (TS21, immunohistochemistry) PMID:8187643
- Serpina5: (TS22, RNA in situ) PMID:20229239
- Sfpq (splicing factor proline/glutamine rich (polypyrimidine tract binding protein associated)): (TS28, immunohistochemistry) PMID:21444682
- Shh: (TS22, RNA in situ) PMID:9858693; (TS22, RNA in situ) PMID:7589793; 2 more
- Slc1a4: (TS28, immunohistochemistry) PMID:15631009
- Slc4a10: (TS26, RNA in situ) PMID:15567717
- Smad1: (TS23, RNA in situ) PMID:9566949
- Smad2: (TS23, RNA in situ) PMID:9566949
- Smarcd3: (TS23, RNA in situ) PMID:14701856; (TS24, RNA in situ) PMID:14701856
- Sod1: (TS23, RNA in situ) PMID:17786570; (TS25, RNA in situ) PMID:17786570
- Sod2: (TS25, RNA in situ) PMID:21710439
- Sod3: (TS23, RNA in situ) PMID:21156216
- Sorl1: (TS19, RNA in situ) PMID:9510025
- Sox11: (TS20, RNA in situ) PMID:9337129
- Sox2: (TS21, immunohistochemistry) PMID:29432416; (TS19, immunohistochemistry) PMID:29432416; 1 more
- Sox9: (TS22, immunohistochemistry) PMID:19660448; (TS20, immunohistochemistry) PMID:19660448
- Sp1: (TS21, immunohistochemistry) PMID:24627491
- Stk16: (TS28, RNA in situ) PMID:9817935
- Stx19: (TS26, RNA in situ) PMID:16420529; (TS24, immunohistochemistry) PMID:16420529; 3 more
- Tacc1: (TS21, immunohistochemistry) PMID:16496324; (TS22, immunohistochemistry) PMID:16496324
- Tagln2: (TS28, immunohistochemistry) PMID:12049783; (TS26, immunohistochemistry) PMID:12049783
- Tceal1: (TS21, RNA in situ) PMID:33100228
- Tceal3: (TS21, RNA in situ) PMID:33100228
- Tceal5: (TS21, RNA in situ) PMID:33100228
- Tceal8: (TS21, RNA in situ) PMID:33100228
- Tceal9: (TS21, RNA in situ) PMID:33100228
- Tcf7l2: (TS25, RNA in situ) PMID:9880534
- Tead3: (TS23, RNA in situ) PMID:9671946
- Tff3: (TS23, immunohistochemistry) PMID:28485250
- Tgfbr2: (TS23, immunohistochemistry) PMID:9879710
- Tia1: (TS22, RNA in situ) PMID:8759725; (TS26, RNA in situ) PMID:8759725; 1 more
- Tjp1: (TS24, immunohistochemistry) PMID:16420529
- Tnfrsf19 (tumor necrosis factor receptor superfamily, member 19): (TS21, RNA in situ) PMID:10764796
- Tpbg: (TS23, immunohistochemistry) PMID:15977177
- Trim37 (tripartite motif-containing 37): (TS22, RNA in situ) PMID:11578880
- Trpv1: (TS28, immunohistochemistry) PMID:16142452
- Trpv6: (TS19, RNA in situ) PMID:22266179; (TS27, RNA in situ) PMID:22266179; 2 more
- Tspan8: (TS20, RNA in situ) PMID:15556938
- Uri1: (TS23, immunohistochemistry) PMID:9878255
- Vangl2: (TS22, RNA in situ) PMID:12499390
- Vtn: (TS17, RNA in situ) PMID:7544171
- Wnt5a: (TS21, RNA in situ) PMID:32878924
- Zeb1: (TS19, knock-in reporter) PMID:16598713
- Zfp24: (TS20, RNA in situ) PMID:18096443
- Zfp260: (TS25, immunohistochemistry) PMID:16166646

Further genes annotated to more specific terms (40):
Anxa8, Arf4, Asprv1, Atp1b1, Axin2, Cd34, Cdh4, Ctnnb1, Cym, Edn1, Gas6, Gja1, Gper1, Gpx2, Gpx7, Hoxa11, Hoxa11os, Krt10, Krt14, Krt15, Lrig1, Lypd3, Msi1, Mst1, Nkx6-2,
Nkx6-3, Ocln, Pcdh19, Pepf, Pglyrp3, Scpep1, Serpinb5, Shroom2, Syt1, Tacstd2, Trp63, Vsig1, Wnt4, Wnt5b, Zgpat

Identifier: EMAPA:17023
Parent terms: is a foregut epithelium; part of stomach
Child terms with annotated genes: stomach glandular region epithelium (29); stomach proventricular region epithelium (26); stomach pyloric region epithelium (10); stomach fundus epithelium (10); stomach glandular epithelium (11); stomach squamous epithelium (3)
